Organism: Caenorhabditis elegans
Source: WormEnrichr library GO Biological Process AutoRIF
Set type: genes linked to the term through PubMed papers that mention both

Genes (19):
chhy-1 chst-1 cpg-1 cpg-2 gpn-1 lon-2 nex-1 nex-2 nex-3 nex-4 rib-2 sqv-1 sqv-2 sqv-3 sqv-4 sqv-5 sqv-6 sqv-7 sqv-8

Gene list: chondroitin sulfate metabolic process (GO:0030204)
